# WP195 IL 1 signaling pathway

Organism: Homo sapiens
Source: miEAA, miRWalk Pathways mature

microRNAs (124):
- hsa-let-7a-5p
- hsa-let-7b-5p
- hsa-let-7f-5p
- hsa-let-7g-5p
- hsa-miR-1-3p
- hsa-miR-101-3p
- hsa-miR-103a-3p
- hsa-miR-106a-5p
- hsa-miR-106b-5p
- hsa-miR-10a-5p
- hsa-miR-122-5p
- hsa-miR-1226-3p
- hsa-miR-1226-5p
- hsa-miR-1228-3p
- hsa-miR-1229-3p
- hsa-miR-124-3p
- hsa-miR-125a-5p
- hsa-miR-125b-5p
- hsa-miR-126-3p
- hsa-miR-128-3p
- hsa-miR-130b-3p
- hsa-miR-130b-5p
- hsa-miR-132-3p
- hsa-miR-133a-3p
- hsa-miR-140-3p
- hsa-miR-141-3p
- hsa-miR-143-3p
- hsa-miR-145-5p
- hsa-miR-146a-5p
- hsa-miR-146b-5p
- hsa-miR-149-3p
- hsa-miR-149-5p
- hsa-miR-151a-3p
- hsa-miR-155-5p
- hsa-miR-15a-5p
- hsa-miR-15b-5p
- hsa-miR-16-5p
- hsa-miR-17-5p
- hsa-miR-181a-5p
- hsa-miR-183-5p
- hsa-miR-185-5p
- hsa-miR-186-3p
- hsa-miR-191-5p
- hsa-miR-1914-3p
- hsa-miR-192-5p
- hsa-miR-193b-3p
- hsa-miR-195-5p
- hsa-miR-196a-5p
- hsa-miR-197-3p
- hsa-miR-199a-3p
- hsa-miR-199a-5p
- hsa-miR-200a-3p
- hsa-miR-200c-3p
- hsa-miR-203a-3p
- hsa-miR-204-5p
- hsa-miR-20a-5p
- hsa-miR-21-5p
- hsa-miR-210-3p
- hsa-miR-214-3p
- hsa-miR-215-5p
- hsa-miR-218-5p
- hsa-miR-221-3p
- hsa-miR-222-3p
- hsa-miR-223-3p
- hsa-miR-23a-3p
- hsa-miR-23b-3p
- hsa-miR-24-3p
- hsa-miR-25-3p
- hsa-miR-26a-5p
- hsa-miR-26b-5p
- hsa-miR-27b-3p
- hsa-miR-28-5p
- hsa-miR-296-3p
- hsa-miR-29a-3p
- hsa-miR-29b-3p
- hsa-miR-29c-3p
- hsa-miR-302a-3p
- hsa-miR-302b-3p
- hsa-miR-302c-3p
- hsa-miR-302d-3p
- hsa-miR-30a-5p
- hsa-miR-30c-5p
- hsa-miR-30d-5p
- hsa-miR-30e-3p
- hsa-miR-30e-5p
- hsa-miR-320a-3p
- hsa-miR-320b
- hsa-miR-324-5p
- hsa-miR-328-3p
- hsa-miR-330-5p
- hsa-miR-335-5p
- hsa-miR-33a-5p
- hsa-miR-340-5p
- hsa-miR-342-3p
- hsa-miR-34a-5p
- hsa-miR-373-3p
- hsa-miR-374b-5p
- hsa-miR-375-3p
- hsa-miR-376a-3p
- hsa-miR-421
- hsa-miR-423-3p
- hsa-miR-423-5p
- hsa-miR-424-5p
- hsa-miR-425-5p
- hsa-miR-451a
- hsa-miR-483-5p
- hsa-miR-484
- hsa-miR-489-3p
- hsa-miR-497-5p
- hsa-miR-520b-3p
- hsa-miR-615-3p
- hsa-miR-7-5p
- hsa-miR-744-3p
- hsa-miR-744-5p
- hsa-miR-766-3p
- hsa-miR-769-5p
- hsa-miR-877-5p
- hsa-miR-9-5p
- hsa-miR-92a-3p
- hsa-miR-92b-3p
- hsa-miR-93-3p
- hsa-miR-93-5p
- hsa-miR-96-5p
- hsa-miR-98-5p
